# il22

Organism: Homo sapiens
Source: Harmonizome dataset GeneRIF Biological Term Annotations
Set type: biological term
Association: gene-biological term associations from literature-supported statements describing functions of genes
Measurement: association by literature curation

Interacting selectively and non-covalently with the interleukin-22 receptor. (Gene Ontology, GO_0045518)

Genes (50):
MX1, IL21, SOCS1, REG1A, CX3CR1, AHR, IL13, TLR2, IL17F, SMOC1, CCR6, ALK, IL24, IL22RA1, IL10, IL23A, MAPK3, JAK1, IFNG, SIRT1, TNF, IL10RB, TGFB1, DEFB103B, IL22RA2,
CCL20, FOXP3, IL27, IDO1, TYK2, CSF2, MAPK1, KRAS, TNFRSF1A, KRT17, IL17A, ITGB2, DOT1L, RORC, CXCL8, NCR2, IL22, GSK3B, STAT1, IL23R, IL34, STAT3, PDPN, IL20, NFKB1
